Transcription factor: EGR2 (early growth response 2)
Species: Homo sapiens
Database: ChEA3 tissue library, pancreas
Content: genes co-expressed with the factor in samples of this tissue

Co-expressed genes (300):
NR4A1, GAS7, GALNT15, LRRC32, PTH1R, MFNG, AEBP1, FAXDC2, FES, ITGAM, RFTN1, PLEKHO2, HIC1, CD34, AC023274.6, TRANK1, EGR3, PTPRE, HSPA12B, SH3PXD2A, SH2D3C, EFEMP2, GPBAR1, CSF3R, FGD5,
TSC22D3, CYTH4, VASH1, DTX1, CMAHP, ZNF467, MOB3C, FERMT3, CELF2, FBLN2, ZNF423, PRR5L, RENBP, C1orf21, OSM, TGFB1, MMP23B, TMEM204, IL16, EVL, LRP1, SFRP2, FOXO4, PLEKHG1, PPM1M,
C1QTNF5, RAB3IL1, ATP10A, ISLR, BTG2, CTSK, JAK3, NPAS4, YPEL3, SYNPO, PPFIA2, PIK3R6, TNFSF12, CAMK1D, SPI1, MEOX2, PLXDC2, NFATC4, RHOJ, MYO1F, ARHGAP9, THY1, ALOX5AP, INPP5D, FIBIN,
NOTCH2NLA, ARHGEF15, NCF4, ZNF521, ENTPD1, PRKG1, MXRA8, TNFSF12-TNFSF13, PRAM1, ECM1, CLEC7A, OLFML2B, SLA, CALCOCO1, FCER1G, CD300LF, MOB3A, ABI3, DOK3, MARCO, IFI16, SHROOM4, PCOLCE, FGL2, KLF2,
LSP1, PCED1B, CD244, MYO9B, TMEM119, COL16A1, CYRIA, MMP19, HLA-DPA1, DOCK8, CTSS, SAMSN1, PREX2, PTPN18, RAMP3, APOL3, CD53, EGR1, PILRA, AKNA, SYK, USF2, RASA3, PRDM1, PSTPIP1,
PTPN22, FGD3, IGSF6, FMNL3, PODN, CERCAM, CHRD, GNAI2, HES1, CD300A, SIGLEC9, CSF2RB, RP11-693N9.2, CD2, TSHZ2, MAP3K8, SHE, ZEB2, LDB2, PYCARD, CARD8, HLA-DPB1, CBFA2T3, LOXL3, OTUD5,
WNT2, LILRB3, CASP1, KDM4B, FGR, ATG16L2, GRIPAP1, SPOCD1, LAPTM5, COMP, CTD-2207O23.3, SEPTIN6, IRAK3, SCARF1, NLRC3, NCKAP1L, PTPN6, WIPF1, MYO1G, PRKCD, PLEKHO1, PALMD, CD84, COL6A2, KANK3,
GZMK, CYBB, WAS, PTPRC, COL10A1, NME8, FRMD4B, SMIM5, FYB1, TASL, CRTAM, GZMB, FGF11, IER2, DTHD1, IL7R, LCP2, LRRC25, MT-ND5, NHSL2, TAOK3, EXOC3L2, CARD6, MPEG1, ABLIM3,
JAML, BRD3, CTB-159G17.4, GIMAP5, SH3BGRL3, NPHS2, PIK3R5, GZMA, AC005086.3, FGD2, RASAL3, TYROBP, AL356053.1, CLECL1, GIMAP1, CST7, HCK, SLAMF6, CPNE5, LYL1, CPZ, CD4, PPP2R3B, IRAG2, NOD1,
ITGA11, ARHGAP6, TNS2, CLEC4G, GIMAP2, TRBC1, ADAMTS6, AC255361.1, ARHGEF6, ADAMTS10, BCL11B, TCF4, MEF2C, HDC, C1orf54, COL5A1, HRH2, ARRB2, FLACC1, APBB1IP, NRXN2, SULF1, CCDC69, PLK3, GVINP1,
FMO2, RASGRP4, BHLHE40, ZFP91-CNTF, BIN2, SPARC, LY86, TIPE2, PARVG, ATP8B4, KIF12, PLEK, POU2F2, FCGR3A, GIMAP8, DOK6, CNTLN, CCL14, PLEKHA4, TMEM273, CCDC92, SASH3, FGFBP2, CD300LB, ZEB1,
NRN1, CALHM5, DOCK6, SPON2, NFE2, CCL4L2, IFFO1, TXLNB, IRF8, TRGV8, HAVCR2, GMIP, CD247, RASSF2, PTPN7, HK3, RARRES2, AC079325.6, RNASE6, LOXL1, COLQ, KCNAB2, DOCK2, C3AR1, FXYD1
